CYP26C1
Homo sapiens, Harmonizome dataset Pathway Commons Protein-Protein Interactions

cytochrome P450, family 26, subfamily C, polypeptide 1. This gene encodes a member of the cytochrome P450 superfamily of enzymes. The cytochrome P450 proteins are monooxygenases which catalyze many reactions involved in drug metabolism and synthesis of cholesterol, steroids and other lipids. This enzyme is involved in the catabolism of all-trans- and 9-cis-retinoic acid, and thus contributes to the regulation of retinoic acid levels in cells and tissues. This gene is adjacent to a related gene on chromosome 10q23.33. [provided by RefSeq, Jul 2008] (NCBI Entrez Gene Database, 340665)

Link: http://www.ncbi.nlm.nih.gov/gene/340665
Set type: interacting protein
Association: protein-protein associations from low-throughput or high-throughput protein-protein interaction data
Measurement: association by data aggregation

Genes (1):
UBC
